# DMBI

Organism: Homo sapiens
Source: Probes & Drugs

Targets (25):
- LEF: biochemical pActivity 4.85
- FFP: biochemical pActivity 4.3
- MAPT (microtubule associated protein tau): biochemical pActivity 4.75
- PKM (pyruvate kinase M1/2): biochemical pActivity 5.5
- CYP3A4 (cytochrome P450 family 3 subfamily A member 4): biochemical pActivity 5.0
- AMPC: biochemical pActivity 5.0
- CYP2D6 (cytochrome P450 family 2 subfamily D member 6 (gene/pseudogene)): biochemical pActivity 4.5
- PDGFRB (platelet derived growth factor receptor beta): biochemical pActivity 5.43
- ALDH1A1 (aldehyde dehydrogenase 1 family member A1): biochemical pActivity 4.65
- TP53 (tumor protein p53): biochemical pActivity 5.0
- CHRM1 (cholinergic receptor muscarinic 1): biochemical pActivity 4.88
- SNCA (synuclein alpha): biochemical pActivity 5.86
- CYP2C19 (cytochrome P450 family 2 subfamily C member 19): biochemical pActivity 4.7
- EPHB2 (EPH receptor B2): biochemical pActivity 4.64
- MAPK1 (mitogen-activated protein kinase 1): biochemical pActivity 4.8
- KMT2A (lysine methyltransferase 2A): biochemical pActivity 4.43
- CTRC (chymotrypsin C): biochemical pActivity 4.52
- PHKA2 (phosphorylase kinase regulatory subunit alpha 2): biochemical pActivity 5.5
- KDR (kinase insert domain receptor): inhibitor; biochemical pActivity 6.1
- CYP1A2 (cytochrome P450 family 1 subfamily A member 2): biochemical pActivity 7.0
- TSHR (thyroid stimulating hormone receptor): biochemical pActivity 4.65
- APP (amyloid beta precursor protein): biochemical pActivity 6.17
- MEN1 (menin 1): biochemical pActivity 4.43
- THPO (thrombopoietin): biochemical pActivity 7.2
- CYP2C9 (cytochrome P450 family 2 subfamily C member 9): biochemical pActivity 4.4
